JDP2 (Jun dimerization protein 2)
Homo sapiens, ChEA3 tissue library, adipose

Content: genes co-expressed with the factor in samples of this tissue

Co-expressed genes (300):
EFEMP2, PHETA2, SCARF2, CHST14, COL16A1, ISLR, CD99, CALHM2, ACVR1, TAX1BP3, TMEM240, TRPV4, FBLN5, CYTH3, FKBP9, MXRA8, SYDE1, FBLN2, PODNL1, ADAMTS2, PDLIM2, PXDC1, CLEC11A, B3GNT8, HERPUD1,
HNRNPA0, MFGE8, MARVELD1, PRKD1, HOXC6, PKN1, CDC42EP5, VKORC1, MFAP2, CDC42EP1, LOX, MARCKS, PPP1R18, CSF1, DOK4, EPHB3, TCEAL3, RAB11FIP3, CMKLR2, SRRM3, COL5A1, C1R, CNN2, COL12A1, PPIC,
RP11-196G11.1, TMEM119, NNMT, SRC, TEAD3, TGFB1I1, CBS, CCDC74A, MYO1D, TGIF1, HOXC4, THY1, POFUT2, MEIS3, ADM2, OLFML3, MRTFA, TMEM59L, SORCS2, ALPK2, METRNL, RAB33A, VASN, GALNT10, RUSC2,
C1QTNF5, ZDHHC7, JOSD1, PDGFRB, ITGBL1, CUEDC1, RARG, GARS1, DEPTOR, PAPSS2, RP11-115L11.1, MAFG, HAPLN3, REXO2, MTHFD2, ALDH1L2, GLS, OSBPL5, THBS1, ZBTB47, METTL21C, HOMER3, RPL29P19, GLT8D1, RECK,
CRLF1, CCN2, TADA3, SLC39A13, QSOX1, CHAC1, NEXN, RPS6KA2, EFEMP1, CREB3L1, GSDME, PRR16, FN1, RPLP1, NDST1, PHGDH, ULBP1, MLLT1, DSE, MFAP5, MEGF6, POSTN, LAMP1, UST, RCN3,
COMT, SLC6A9, ANKRD37, TTC7A, PTX3, PKD2, SH3RF1, RP11-958N24.1, MEX3B, PRAF2, SLC38A4, BASP1, MRC2, NFATC4, IRX3, CLSTN1, ID2, PRSS23, CERCAM, GAA, PTK7, TSHZ3, RNH1, CHD3, SERPINE2,
LRP10, HS6ST1, BAX, BST1, GNL1, CDH11, CCDC136, SLC22A15, EIF2S2, IRAK1, LBH, SELENOM, RP11-495P10.9, DDAH1, MMP2, ARFGAP1, DCTN1, PALLD, FEZ1, FHL3, ECM1, SLC9A7P1, SLC16A5, TNIP2, CAPN1,
FSTL3, MELTF, PDE1C, SERPINH1, RAB35, VGLL3, GJC2, ADGRA2, ITGB5, ANTXR1, NDST2, C9orf50, SLC9D1, GADD45B, NBL1, CCDC74B, COL1A2, ADAMTS7, IER5L, ZNF319, ITGA11, PDLIM7, SART1, CDH2, SNAI2,
ZNF598, RP9P, COMP, DAB2, THBS2, ZNF408, SSTR1, PTGS1, RPS2P5, KCTD17, NHLRC4, RPL8, NREP, AGTRAP, CCDC80, CLIP3, TMEM250, ASNS, CRTC1, SMARCAL1, GRIN2D, CEMIP, NXN, IFI27L2, MAMLD1,
VSTM2L, HOXC8, TPM4, GDF6, PRKCSH, PRELID3A, RARA, HEG1, ARPC1B, SSC5D, NUDT18, C11orf24, ZYX, TMEM50A, PCOLCE, EMILIN1, KCTD15, MARS1, EMD, TPM2, CTHRC1, FBXL12, LMCD1, GNB3, SPATC1L,
LEMD2, STX5, AIP, CPLANE2, CDR2L, NLGN2, RNF187, WNT2, MAST2, TICAM1, GSC, PPP1R15A, MARCHF4, ABC14-864958H18.2, RELA, DAPK3, BMERB1, ATP8B2, ZNF668, EN1, RHBDF1, HSPB1, GLI2, POLD4, GAS6,
SLC38A2, CHMP4B, RAB34, HDAC7, UBTD2, GNA12, HTRA1, P4HA3, FZD8, CITED2, DNAJC1, TPD52L2, B4GALT2, PDAP1, MAFK, DCTD, DACT1, KCNK2, OXTR, GCNT1, GPR176, MYOF, LRRC32, UNC5B, PCDHGC3
